Organism: Mus musculus
Source: Gene Ontology annotations
Aspect: molecular function
Further genes annotated only to more specific terms: 2164
Evidence codes: IBA biological aspect of ancestor; IDA direct assay; IEA electronic annotation; IMP mutant phenotype; ISO sequence orthology; ISS sequence or structural similarity

Genes annotated directly (23):
- Abhd14b (abhydrolase domain containing 14b): enables, IBA; ISO
- Ache (acetylcholinesterase): enables, IEA; ISO
- Acp5 (acid phosphatase 5, tartrate resistant): enables, IEA; ISO
- Adtrp (androgen dependent TFPI regulating protein): enables, IBA; ISO
- Aig1 (androgen-induced 1): enables, IBA; ISO
- Cmbl (carboxymethylenebutenolidase homolog): enables, IEA; ISS; ISO
- Ctsd (cathepsin D): enables, IDA PMID:19710420
- Dagla (diacylglycerol lipase, alpha): enables, IMP PMID:17584991
- Fignl1 (fidgetin-like 1): enables, ISS
- Gba1 (glucosylceramidase beta 1): enables, IDA PMID:19710420
- Gla (galactosidase, alpha): enables, IDA PMID:19710420
- Glb1 (galactosidase, beta 1): enables, IDA PMID:19710420
- Gusb (glucuronidase, beta): enables, IDA PMID:19710420
- Hexb (hexosaminidase B): enables, IDA PMID:19710420
- Hint1 (histidine triad nucleotide binding protein 1): enables, ISS; IBA; IEA; ISO
- Klk13 (kallikrein related-peptidase 13): enables, ISS; IEA; ISO
- Man2a1 (mannosidase 2, alpha 1): enables, IDA PMID:19710420
- Manba (mannosidase, beta A, lysosomal): enables, IDA PMID:19710420
- Mgll (monoglyceride lipase): enables, ISO
- Plpp6 (phospholipid phosphatase 6): enables, IDA (part of cholesterol homeostasis) PMID:36238896; ISO PMID:16464866; ISO (occurs in cytoplasmic side of endoplasmic reticulum membrane) PMID:16464866
- Por (cytochrome p450 oxidoreductase): enables, ISO; IEA
- Serhl (serine hydrolase-like): enables, IBA; ISS PMID:11352564
- Urah: enables, IDA PMID:16462750

Genes annotated directly: enables, IEA (164):
Cndp1, Klk9, Eif4a3l1, Ppp3cc, Dctd, Nudt11, Dusp5, Rida, Nudt4, Endod1, Ndst4, Klk6, Tmprss9, Mpped2, Endog, Dffb, Mpped1, Cdadc1, Entpd6, Cpped1, Cma2, Ndst3, Dusp9, Pnpla5, Mppe1,
Dhx16, Prss59, Otub2, Aadac, Try10, Ddx19b, Dpysl2, Ppp3ca, Ppp2ca, Upf1, Ctrl, Klk12, Nudt6, Lypla2, Acp7, Klk15, Ndst2, Crmp1, Prss1l, Dpysl3, Ppef2, Smpdl3a, Entpd3, Nudt12, Rbbp9,
Cda, Amdhd2, Entpd7, Fbh1, Prss3b, Dpysl5, Nudt17, Gda, Dhx35, Gnaq, Dhx58, Entpd8, Entpd4, Amdhd1, Prss32, Vcp, Cad, Prss47, 1810009J06Rik, Ppp1ca, Ptprz1, Nudt3, Ercc3, Adat2, Aadacl2,
Ggh, Nudt18, Ppp1cb, Notum, Tasp1, Ifih1, Entpd5, Nt5el, Lypla1, Exog, Helz, Nudt13, Ppp2cb, Lyplal1, Eif4a3l2, Tpte, Aicda, Dpys, Klk10, Dhx38, Nudt5, Aga, Ddx60, Acmsd, Nanp,
Pnpla1, Klk5, Pnpla3, Ddx43, Ppp5c, Mre11a, Asrgl1, Chd3, Dcps, Gzmm, Smpd1, Plcd1, Ppp4c, Entpd2, Aadacl2fm1, Dusp16, Pm20d1, Nudt16l2, Prss3l, Cndp2, Enpp3, Acy1, Gm2663, Pnpla2, Ppp1cc,
Ddx23, Btaf1, Dusp11, Gzmn, Otub1, Nt5e, Ppef1, Prss34, Plcb4, Apobec3, Oplah, Nudt1, Smpdl3b, Dbr1, Pm20d2, Ppp6c, Apobec1, Nudt10, Lipe, Enpp1, Tmem62, Dicer1, Nudt2, Dhx37, Abhd4,
Dpysl4, Nudt15, Ppp3cb, Desi1, Dcp2, Nceh1, Enpp2, Ndst1, Prss3, Prss51, Adprm, Tmppe, Srcap, Entpd1

Genes annotated directly: enables, IBA (6):
Afmid Ephx3 Ephx4 Hint2 Ovca2 Tmem86a

Genes annotated directly: enables, IEA; IBA (8):
- Aadacl2fm2 (AADACL2 family member 2)
- Aadacl3 (arylacetamide deacetylase like 3)
- Aadacl4 (arylacetamide deacetylase like 4)
- Aadacl4fm1 (AADACL4 family member 1)
- Aadacl4fm2 (AADACL4 family member 2)
- AAdacl4fm3 (AADACL4 family member 3)
- Aadacl4fm4 (AADACL4 family member 4)
- Aadacl4fm5 (AADACL4 family member 5)

Shown not to apply (2):
- Shh (sonic hedgehog signaling molecule)
- Trpm2 (transient receptor potential cation channel, subfamily M, member 2): enables, ISS

GO term: hydrolase activity
Catalysis of the hydrolysis of various bonds, e.g. C-O, C-N, C-C, phosphoric anhydride bonds, etc.
Identifier: GO:0016787
Parent terms: is a catalytic activity
Child terms with annotated genes: peptidase activity (635); hydrolase activity, acting on ester bonds (715); hydrolase activity, acting on glycosyl bonds (131); hydrolase activity, acting on ether bonds (13); hydrolase activity, acting on carbon-nitrogen (but not peptide) bonds (125); hydrolase activity, acting on acid anhydrides (801); hydrolase activity, acting on carbon-carbon bonds (3); hydrolase activity, acting on halide bonds (1); hydrolase activity, acting on phosphorus-nitrogen bonds (2); hydrolase activity, acting on sulfur-nitrogen bonds (1); serine hydrolase activity (223); protein-phosphatidylethanolamide deconjugating activity (4); hydrolase activity, acting on carbon-sulfur bonds (1); cytosine C-5 DNA demethylase activity (2); palmitoyl hydrolase activity (15)
